Organism: Homo sapiens
Source: ChEA3 tissue library, lung
Content: genes co-expressed with the factor in samples of this tissue

Co-expressed genes (300):
KCTD20 KIAA0513 RHCE PSTPIP2 TBXAS1 STXBP2 STK40 ZNF438 RPL21P67 MFSD2B TM6SF1 TMEM40 P2RX1 CLEC12A MPP1 MAP3K5 TCEAL3 TLR5 RP11-680E19.1 SNN RP11-550F7.1 DOK3 BTK GK DAPP1
MINDY1 CELP ZNF185 LSMEM1 M1AP SPOCD1 PLEK NPL UBAC2 MARCHF2 PTAFR CMTM2 SLC24A3 SUCNR1 CA13 TANGO2 LIPC RP11-804M7.1 SLFN14 SNAP23 HBQ1 MYL12A GPSM3 MPIG6B SAV1
LIMS1 CMTM5 FERMT3 GP5 SMIM3 FAXDC2 SELP GP1BA EGF SYK RP3-370M22.8 LY6G6E HTR2A PADI4 P2RY12 NFE2 RP11-203F10.6 RGS6 MFSD1 GFI1B TRAPPC2 RP11-648O15.1 CLEC1B PRR16 HPSE
CPNE5 CYB5R1 CTD-2550O8.5 CIDECP1 DYNLL1P7 HSD17B3 CTC-425K20.1 LY6G5C RGS18 DENND2C ITGA2B PF4 AKIRIN2 TUBB1 SPATS2 GNG8 RPL21P42 BANK1 RP11-142C4.5 RP11-367G18.2 GPR55 GATA1 MAX ITGB3 RPL21P66
GP6 ALOX12 KLHL6 CXCR2P1 RP11-578F21.9 SH3BGRL2 CLIC4P1 UBXN11 AQP10 AP003068.18 XK RP11-544M22.13 PF4V1 ARPC1B ELOVL7 GUCY1B1 SLC18A2 CHRNA2 TREML3P HACD4 MPL RAB31 CFAP161 ANKRD55 GGTA1P
TRIM58 LOXHD1 ZCCHC17 KCNE3 PRUNE1 XXBAC-BPG32J3.20 PIP4P2 TRBV7-5 TNNC2 FAM153CP CYP8B1 INKA1 ANKDD1B PARVB CNST CPQ ACYP2 RRM2P3 RP11-142C4.4 AVPR1A PVALB MYOM1 THEM5 NAT8B SVIP
RP11-1180F24.1 OR2W3 METTL21EP MIR1199 LYN DYTN RIOK3 RUFY1 CABP5 DSE CYB5R3 LDLRAP1 MFAP3L VN1R110P IZUMO1 RP11-798K23.5 AP000705.8 CDIP1 OAZ1 TLK1 TREML1 GLYATL1P1 NCBP2L WBP2 RP11-23E10.4
STON2 R3HDM4 RP11-756P10.3 AC093616.4 TAL1 CTSA SCGB1C2 GCSAML DNM3 LY6G6F MLC1 AC006116.22 HEMGN CA2 ACRBP PTGS1 SCLT1 TMEM17 LOXL3 AC004953.1 PPBP ADIPOR1 CAPN11 BTBD10P1 MMD
STX7 CETP LILRA1 SNCA AC007906.1 SCIMP CDH20 FRMD3 PCP2 PTCRA ZMYND12 NCOA4 TRPC2 BEND2 ACCSL EFHC2 UIMC1 TMEM106A TRIM40 SCGB1C1 PCYT1B IPO7P2 PPBPP2 LAT2 GNAZ
AKAP19 SIRPB2 THAP3 GNB5 MTRNR2L7 RP11-506B6.7 LGALS12 TMEM140 ENDOD1 GMPR DUSP22 SEC14L5 GASK1A PTGES3L HVCN1 CAVIN2 ZNF271P ATL1 RSPH14 C19orf38 DNAJC16 NIFKP3 GP9 MED12L F13A1
PRKCD LEPROT DDX11L9 TMEM91 CCDC92 LAMTOR1 CTD-3214H19.12 PDCD6IPP2 MOB3C PRKAR2B GPX1 FAM30C RAB37 MTHFD2L DDX11L2 H1-6 RAB8A ARL15 CATSPER1 PLEKHA8P1 NRGN STX11 RGS10 RPS15AP11 SREK1IP1
TBXA2R SH3TC2 GRTP1 CAMTA1 MCTP1 AC009302.2 SMIM5 RYBP PTP4A2P2 PTPN18 TSPAN33 AP000580.1 GRAP2 PDZK1IP1 DDX11L10 GIPC3 ITGAM TPT1P4 DSTNP2 LANCL3 KIF28P MNDA PLAAT1 RASGRP4 RPL21P126

Transcription factor: VDR (vitamin D receptor)
